Phenotype: increased protein localization to chromatin during mitotic G1 phase
Species: Schizosaccharomyces pombe
Database: PomBase single-locus phenotype annotations
Description: A cell phenotype observed in the vegetative growth phase of the life cycle in which the localization of a protein to chromatin is increased during G1 phase of the mitotic cell cycle.
Identifier: FYPO:0005897
Synonyms: increased protein localisation to chromatin during mitotic G1 phase; increased protein localization to chromatin during G1 phase during vegetative growth
Parent terms: is a increased protein localization to chromatin during vegetative growth
Child terms with annotated genes: increased protein localization to centromeric chromatin during mitotic G1 phase (1)

Genes whose perturbation gives this phenotype (1):
- wpl1 (WAPL family protein): wpl1delta (deletion, cell growth assay) PMID:18079700
